# abc

Organism: Homo sapiens
Source: Harmonizome dataset GeneRIF Biological Term Annotations
Set type: biological term
Association: gene-biological term associations from literature-supported statements describing functions of genes
Measurement: association by literature curation

Genes (44):
- ABCA1 (ATP binding cassette subfamily A member 1)
- ABCA2 (ATP binding cassette subfamily A member 2)
- ABCA3 (ATP binding cassette subfamily A member 3)
- ABCA8 (ATP binding cassette subfamily A member 8)
- ABCB1 (ATP binding cassette subfamily B member 1)
- ABCB4 (ATP binding cassette subfamily B member 4)
- ABCB6 (ATP binding cassette subfamily B member 6 (LAN blood group))
- ABCC2 (ATP binding cassette subfamily C member 2)
- ABCC4 (ATP binding cassette subfamily C member 4 (PEL blood group))
- ABCC8 (ATP binding cassette subfamily C member 8)
- ABCC9 (ATP binding cassette subfamily C member 9)
- ABCF1 (ATP binding cassette subfamily F member 1)
- ABCG1 (ATP binding cassette subfamily G member 1)
- ABCG2 (ATP binding cassette subfamily G member 2 (JR blood group))
- ABCG4 (ATP binding cassette subfamily G member 4)
- ABCG5 (ATP binding cassette subfamily G member 5)
- ABCG8 (ATP binding cassette subfamily G member 8)
- APOA1 (apolipoprotein A1)
- BACE1 (beta-secretase 1)
- CD19 (CD19 molecule)
- CFTR (CF transmembrane conductance regulator)
- KCNJ5 (potassium inwardly rectifying channel subfamily J member 5)
- MCL1 (MCL1 apoptosis regulator, BCL2 family member)
- MIR130A (microRNA 130a)
- MYC (MYC proto-oncogene, bHLH transcription factor)
- MYO5B (myosin VB)
- NFE2L2 (NFE2 like bZIP transcription factor 2)
- NPC1L1 (NPC1 like intracellular cholesterol transporter 1)
- NR1H3 (nuclear receptor subfamily 1 group H member 3)
- NR3C1 (nuclear receptor subfamily 3 group C member 1)
- PTAFR (platelet activating factor receptor)
- PTPRC (protein tyrosine phosphatase receptor type C)
- RAB11A (RAB11A, member RAS oncogene family)
- SCARB1 (scavenger receptor class B member 1)
- SLC1A2 (solute carrier family 1 member 2)
- SLC1A3 (solute carrier family 1 member 3)
- SLC2A1 (solute carrier family 2 member 1)
- SLC38A4 (solute carrier family 38 member 4)
- TAP1 (transporter 1, ATP binding cassette subfamily B member)
- TAP2 (transporter 2, ATP binding cassette subfamily B member)
- TLR2 (toll like receptor 2)
- TNFRSF11A (TNF receptor superfamily member 11a)
- TNFSF11 (TNF superfamily member 11)
- USP6 (ubiquitin specific peptidase 6)
